GO Biological Process Annotations 2023
Organism: Homo sapiens
Source: Harmonizome
curated annotations of genes with biological processes

lamellipodium morphogenesis: MYO9B, SNX1, SNX2, WASF1
  A process that is carried out at the cellular level and in which the structure of a lamellipodium is organized. (Gene Ontology, GO_0072673)
pronephric nephron morphogenesis: AHI1
nose morphogenesis: GLI3, SKI, STRA6
  The process in which the anatomical structures of the nose are generated and organized. The nose is the specialized structure of the face that serves as the organ of the sense of smell and as part of the respiratory system. Includes the nasi externus (external nose) and cavitas nasi (nasal cavity). (Gene Ontology, GO_0043585)
basement membrane assembly: MLF2, PXDN, RAMP2
  The aggregation, arrangement and bonding together of a set of components to form a basement membrane, a part of the extracellular region that consists of a thin layer of dense material found in various animal tissues interposed between the cells and the adjacent connective tissue. (Gene Ontology, GO_0070831)
calcitonin catabolic process: ECE1
  The chemical reactions and pathways resulting in the breakdown of the peptide calcitonin. (Gene Ontology, GO_0010816)
negative regulation of mitochondrial fission: C11orf65, MAPT, PINK1, PPARG
  Any process that decreases the rate, frequency or extent of mitochondrial fission. Mitochondrial fission is the division of a mitochondrion within a cell to form two or more separate mitochondrial compartments. (Gene Ontology, GO_0090258)
regulation of cardiac myofibril assembly: SMAD4
cardiac pacemaker cell fate commitment: TBX18, TBX5
  The commitment of cells to pacemaker cell fates and their capacity to differentiate into pacemaker cells. Pacemaker cells are specialized cardiomyocytes that are responsible for regulating the timing of heart contractions. (Gene Ontology, GO_0060927)
basolateral protein secretion: AP1B1, AP1G1, AP1M2, AP1S1
tricarboxylic acid transport: SFXN5, SLC13A3, SLC13A5
  The directed movement of tricarboxylic acids into, out of or within a cell, or between cells, by means of some agent such as a transporter or pore. (Gene Ontology, GO_0006842)
reactive gliosis: ITGB1
luteinizing hormone secretion: TBX3
  The regulated release of luteinizing hormone, a gonadotropic glycoprotein hormone secreted by the anterior pituitary. (Gene Ontology, GO_0032275)
positive regulation of oocyte maturation: ASIC2, SIRT2
  Any process that activates or increases the frequency, rate or extent of oocyte maturation. (Gene Ontology, GO_1900195)
valyl-tRNA aminoacylation: VARS1
  The process of coupling valine to valyl-tRNA, catalyzed by valyl-tRNA synthetase. In tRNA aminoacylation, the amino acid is first activated by linkage to AMP and then transferred to either the 2'- or the 3'-hydroxyl group of the 3'-adenosine residue of the tRNA. (Gene Ontology, GO_0006438)
sucrose transport: SLC45A2, SLC45A3, SLC45A4
superior endocardial cushion morphogenesis: TGFBR2
regulation of receptor clustering: CD81, FZD9, GSN, TNFAIP6
bradykinin catabolic process: ACE, CTSH, ECE1, IDE, MME, XPNPEP1
  The chemical reactions and pathways resulting in the breakdown of the peptide bradykinin. (Gene Ontology, GO_0010815)
neuroendocrine cell differentiation: BCCIP, BMP2, INSM1, WNT11
  The process in which a relatively unspecialized cell acquires specialized structural and/or functional features of a neuroendocrine cell. A neuroendocrine cell is a cell that receives input form a neuron which controls the secretion of an endocrine substance. (Gene Ontology, GO_0061101)
purine nucleobase catabolic process: DPYD, SORD
  The chemical reactions and pathways resulting in the breakdown of purine nucleobases, one of the two classes of nitrogen-containing ring compounds found in DNA and RNA, which include adenine and guanine. (Gene Ontology, GO_0006145)
response to testosterone: AKR1B1, MSN, NCOA4, NKX3-1, ROCK2, SPP1
  Any process that results in a change in state or activity of a cell or an organism (in terms of movement, secretion, enzyme production, gene expression, etc.) as a result of a testosterone stimulus. (Gene Ontology, GO_0033574)
aspartate metabolic process: ASPA, ASS1, DDO, GOT1, GOT1L1, GOT2
  The chemical reactions and pathways involving aspartate, the anion derived from aspartic acid, 2-aminobutanedioic acid. (Gene Ontology, GO_0006531)
anti-Mullerian hormone signaling pathway: AMHR2
  A series of molecular signals initiated by the binding of anti-Mullerian hormone to its receptor on the surface of a target cell, and ending with regulation of a downstream cellular process, e.g. transcription. (Gene Ontology, GO_1990262)
positive regulation of glucokinase activity: BAD
  Any process that activates or increases the frequency, rate or extent of glucokinase activity, the catalysis of the transfer of a phosphate group, usually from ATP, to a glucose molecule. (Gene Ontology, GO_0033133)
NK T cell lineage commitment: TOX
renal vesicle morphogenesis: LHX1
  The process in which the anatomical structures of the renal vesicle are generated and organized. The renal vesicle is the primordial structure of the nephron epithelium, and is formed by the condensation of mesenchymal cells. (Gene Ontology, GO_0072077)
regulation of G1 to G0 transition: MYBBP1A, RPL17, RRP8, TP53
calcium-dependent self proteolysis: CAPN3
N-terminal peptidyl-proline methylation: NTMT1
  The methylation of the N-terminal proline of proteins. (Gene Ontology, GO_0035568)
intralumenal vesicle formation: RILP, SNX3
  The evagination of the endosome membrane, resulting in the formation of a vesicle. (Gene Ontology, GO_0070676)
